Organism: Mus musculus
Source: miEAA, miRWalk GO mature

microRNAs (57):
- mmu-let-7b-5p
- mmu-miR-106b-5p
- mmu-miR-122-5p
- mmu-miR-124-3p
- mmu-miR-125b-5p
- mmu-mir-132
- mmu-miR-132-3p
- mmu-miR-133a-3p
- mmu-miR-136-5p
- mmu-miR-137-3p
- mmu-miR-146a-5p
- mmu-miR-149-5p
- mmu-miR-150-5p
- mmu-miR-153-3p
- mmu-miR-15a-5p
- mmu-miR-16-5p
- mmu-miR-17-5p
- mmu-miR-181a-1-3p
- mmu-miR-181a-5p
- mmu-miR-190a-5p
- mmu-miR-195a-5p
- mmu-miR-19b-3p
- mmu-miR-1a-3p
- mmu-miR-203-3p
- mmu-miR-206-3p
- mmu-miR-20a-5p
- mmu-miR-210-3p
- mmu-miR-219a-5p
- mmu-miR-223-3p
- mmu-miR-24-3p
- mmu-miR-26a-5p
- mmu-miR-297a-5p
- mmu-miR-298-5p
- mmu-miR-29b-3p
- mmu-miR-30e-5p
- mmu-miR-31-5p
- mmu-miR-324-3p
- mmu-miR-340-5p
- mmu-miR-34a-5p
- mmu-miR-34b-5p
- mmu-miR-34c-5p
- mmu-miR-351-5p
- mmu-miR-362-5p
- mmu-miR-363-3p
- mmu-miR-425-5p
- mmu-miR-449a-5p
- mmu-mir-483
- mmu-miR-483-3p
- mmu-miR-486a-5p
- mmu-miR-497a-5p
- mmu-miR-503-5p
- mmu-miR-541-5p
- mmu-miR-758-3p
- mmu-miR-7b-5p
- mmu-miR-9-5p
- mmu-miR-92a-3p
- mmu-miR-93-5p

microRNA set: GO0009887 organ morphogenesis
